GO term: RIG-I binding
Species: Canis lupus familiaris
Database: Gene Ontology annotations
Description: Binding to RIG-I, a cytosolic pattern recognition receptor that initiates an antiviral signaling pathway upon binding to viral RNA.
Identifier: GO:0039552
Synonyms: DDX58 binding; DDX58/RIG-I binding
Parent terms: is a signaling receptor binding
Aspect: molecular function
Evidence codes: IBA biological aspect of ancestor; IEA electronic annotation

Genes annotated directly (2):
- TRIM25 (tripartite motif containing 25): enables, IEA
- SEC14L1 (SEC14 like lipid binding 1): enables, IBA; IEA
